Organism: Homo sapiens
Source: Enrichr library PheWeb 2019
Set type: genes mapped to variants associated with a trait
Resource: http://pheweb.sph.umich.edu/

Genes (16):
- NALCN (sodium leak channel, non-selective)
- RNF38 (ring finger protein 38)
- PTPRM (protein tyrosine phosphatase receptor type M)
- SSBP3 (single stranded DNA binding protein 3)
- FYN (FYN proto-oncogene, Src family tyrosine kinase)
- PPM1L (protein phosphatase, Mg2+/Mn2+ dependent 1L)
- SUMF1 (sulfatase modifying factor 1)
- NT5C2 (5'-nucleotidase, cytosolic II)
- SLC2A12 (solute carrier family 2 member 12)
- SUFU (SUFU negative regulator of hedgehog signaling)
- CCN6 (cellular communication network factor 6)
- USP13 (ubiquitin specific peptidase 13)
- CNNM2 (cyclin and CBS domain divalent metal cation transport mediator 2)
- DKK2 (dickkopf Wnt signaling pathway inhibitor 2)
- SDK1 (sidekick cell adhesion molecule 1)
- FOXP1 (forkhead box P1)

Set: Diseases and other conditions of the tongue
